Set: LAMA84
Species: Homo sapiens
Database: Harmonizome dataset CCLE Cell Line Gene CNV Profiles
Description: Human chronic myeloid leukemia in blast crisis; established from the peripheral blood of a 29-year-old woman with chronic myeloid leukemia. (BRENDA Tissue and Enzyme Source Ontology, BTO_0004465)
Set type: cell line
Association: gene-cell line associations by copy number variation of gene across cell lines
Measurement: copy number variation by microarray

High copy number (676):
TSTD3P, MCHR2-AS1, COQ3, PNISR, FAXC, USP45, SHLD2, PRDM13, LIN28B-AS1, GPR63, NDUFAF4, MIR4643, UFL1, FHL5, HACE1, CCNC, TSG1, EPHA7, AMD1, METTL24, MCHR2, POPDC3, POPDC1-AS1, POPDC1, DDO,
MANEA, SCML4, SNX3, POU3F2, CD164, CCDC162P, FBXL4, MMS22L, KLHL32, ARMC2, SESN1, CEP57L1, MIR2113, GPR6, PREP, MIR4464, LINC00222, BACH2, CDC40, CATSPER2, WASF1, CDK19, LIN28B, GTF3C6, RPF2,
GSTM2P1, SLC22A16, SIM1, MARCKS, MROCKI, CFAP206, MTRES1, NR2E1, SMPD2, PPIL6, MICAL1, GJA10, ZBTB24, ZNF630, AKIRIN2, ORC3, LYRM2, MDN1, FOXO3, SPACA1, HDAC2, CRYBG1, HS3ST5, AFG1L, RFPL4B,
SLC16A10, SOBP, RARS2, SLC35A1, ATG5, PRDM1, LINC01590, SMIM8, C6orf163, CASP8AP2, SLC60A2, PDSS2, SEC63, OSTM1, SRSF12, PNRC1, PM20D2, GABRR1, RRAGD, UBE2J1, FIG4, QRSL1, RTN4IP1, FUT9, MAP3K7,
RWDD1, CALHM5, CALHM4, CALHM6, TRAPPC3L, ZUP1, FAM162B, KPNA5, RSPH4A, TSPYL1, REV3L, DSE, CKMT1A, HTR1E, CGA, ZNF292, TSPYL4, GJB7, ANKRD6, BEND3, LOC100422737, AK9, RNGTT, GABRR2, TRAF3IP2,
TRAF3IP2-AS1, ASF1A, MCM9, MIR548B, TBX18, FAM229B, TUBE1, CCN6, COL10A1, LAMA4, TPI1P3, CEP162, RIPPLY2, VGLL2, RFX6, MRAP2, GPRC6A, SNORD50B, SNORD50A, SNHG5, NT5DC1, SYNCRIP, LOC285762, SNX14, PRSS35,
GRIK2, NUS1, LINC02880, FAM184A, DEFA5, ROS1, FRK, CYB5R4, OPRM1, TENT5A, TMEM242, FYN, CNR1, HTR1B, NT5E, RWDD2A, PGM3, SNAP91, MAN1A1, DOP1A, UBE3D, SCAF8, ME1, LOC100287632, IPCEF1,
GOPC, DCBLD1, GJA1, CLDN20, LINC00602, LINC00473, TFB1M, SSX6P, RPS6KA2-IT1, L3MBTL3, MIR1913, TBXT, IRAK1BP1, HMGN3-AS1, GTF2H5, C6orf118, BRD7P3, PDE10A, TAAR3P, TAAR2, TAAR1, IBTK, AFDN-DT, CNKSR3, SLC35F1,
TMEM200A, HSF2, SERINC1, SERAC1, TMEM244, ELOVL4, TTK, SFT2D1, PRR18, MPC1, LOC100289495, MIR3939, COL12A1, RNASET2, CEP43, SOD2, SH3BGRL2, SAMD3, ASCC3, WTAP, ADRA1A, PHIP, HMGN3, LINC01558, DYNLT1,
C6orf58, CCR6, CLVS2, FZD3, SYNJ2-IT1, BNIP3L, PNMA2, TAAR5, PPP2R2A, DPYSL2, LCA5, MIR3692, KCTD9, ESCO2, NOX3, DOCK5, PBK, GPR31, TPBG, TRDN, CEP85L, MIR4288, TAGAP, RSPH3, MRPL18,
TCP1, SNORA20, SNORA29, FBXO16, LOC100129518, ACAT2, FABP7, SMPDL3A, ENTPD4, R3HCC1, TNFRSF10A-DT, TBC1D32, TULP4, NKX3-1, CDCA2, GNRH1, SNX9, INTS9, EXTL3, ARHGAP18, EBF2, OSTCP1, MTCL3, KIAA0408, NKX2-6,
MIR4287, BIN3-IT1, C8orf58, EGR3, PDLIM2, SORBS3, MIR3918, MIR4466, THEMIS, BIN3, CCAR2, SCARA5, AKAP7, PNOC, RNF217-AS1, LINC02901, SMLR1, SYNJ2, RPS12, SNORD101, SNORD100, SNORA33, SLC18B1, STX7, PLN,
VNN3P, VNN2, TAAR8, TAAR6, VNN1, TNFRSF10A, TAAR9, NUGGC, TNFRSF10B, DACT2, ELP3, MAS1, SLC22A2, CHRNA2, LPAL2, AIRN, ZNF395, PNLDC1, FNDC1, SLC22A3, IGF2R, LOC729603, SLC22A1, NEFL, EPB41L2,
NEFM, HMBOX1, LINC01621, HDDC2, LOXL2, LOC100507156, CHMP7, STC1, TCP10L2, MYCT1, VIP, PLG, COX7A2, LOC100506804, CDC50A, PKIB, PEBP4, IYD, SFTPC, LGI3, REEP4, ARG1, CENPW, RSPO3, ZBTB2,
BMP1, RHOBTB2, SCARA3, LAMA2, TIAM2, RNF146, ECHDC1, PACRG-AS1, DKFZp451B082, CAHM, LINC01013, DCPH1, ARID1B, EZR, RNF217, TTLL2, UNC93A, DLC1, TNFRSF10D, SYTL3, DUSP4, LOC286059, TNFRSF10C, LOC254896, CCN2,
MIR3148, SARAF, ADAM7, ADAMDEC1, CTAGE9, OR2A4, MED23, ENPP3, CCDC25, SMOC2, TPD52L1, TCP10L3, MYO6, MTRF1L, FBXO5, RGS17, TRIM35, DOK2, STMN4, DCTN6, LOC286114, GFRA2, PPP1R14C, SENP6, PIWIL2,
MIR3622A, MIR3622B, PHYHIP, MIR320A, POLR3D, BCKDHB, HR, NUDT18, AKAP12, PURG, PTPRK, PTK2B, THBS2, HEY2, LINC01312, TCF21, LOC643623, SMIM18, C8orf48, GTF2E2, RMND1, QKI, MBOAT4, TEX15, LEPROTL1,
LINC00326, SLC39A14, NHSL1-AS1, LOC100507462, CCDC28A, REPS1, ABRACL, HECA, KIF13B, EPM2A, FBXO30, ENPP1, LOC100507557, SHPRH, TBPL1, USP17L3, OLIG3, XPO7, LINC02209, RAET1L, RAET1E, ULBP1, RAET1K, RAET1E-AS1, RAET1G,
ULBP2, ULBP3, GSR, UBXN8, MIR3145, HEBP2, NHSL1, PPP2CB, CITED2, LOC645434, SYNE1, MAP3K4, FILIP1, AGPAT4-IT1, LMBRD1, TRMT11, CLU, SLC2A12, LOC100132735, COL9A1, AGPAT4, TBP, PDCD2, PSMB1, FHIP2B,
NPM2, SLC35D3, NHEG1, IL20RA, RAB32, TMEM181, FGF17, KATNA1, SUMO4, PPIL4, ZC3H12D, LINC00242, PHF10, DYNLT2, C6orf120, LINC00574, ERMARD, WDR27, ECT2L, PBOV1, CCDC170, ARFGEF3, KCNQ5-AS1, MIR3662, WRN,
LRP11, LOC154449, MIR4644, DLL1, LOC100287015, RBPMS-AS1, IMPG1, IL22RA2, IFNGR1, INTS10, LPL, TXLNB, ATP6V1B2, LINC01010, ALDH8A1, NUP43, HMGA1P7, PACRG, DMTN, LZTS1, COL19A1, DEFA10P, RIMS1, LZTS1-AS1, MTHFD1L,
ADAT2, MOXD1, FAM120B, OGFRL1, LOC100128176, DEFA4, DEFA6, FAM135A, PDE7B, UST, TAB2, PCMT1, HGC6.3, SDHAF4, SGK1, LOC153910, HIVEP2, MIR3668, PPP4R3C, ANGPT2, MTFR2, BCLAF1, GINM1, PEX3, EEF1A1,
SLC17A5, USP17L8, KHDC1L, FUCA2, NAT2, SPAG11A, CD109, KHDC3L, OOEP, DDX43, PERP, MIR4282, LOC100130476, TNFAIP3, NAT1, KATNBL1P6, LOC285740, AFDN, LOC100128993, ADGB, SLC18A1, MIR30C2, MCPH1, LINC00589, MIR124-1HG,
MIR124-1, XKR5, FAM90A10, RBPMS, VTA1, FAM90A7, HINT3, MIR598, MAP7, ADGRG6, SPACA5B, MIR597, PPP3CC, SMAP1, VENTXP1, MIR4659B, MIR4659A, DEFB1, MIR30A, GS1-24F4.2, CGAS, KHDC1, DPPA5, NMBR, GRM1,
SLC35G5, GATA4, LINC01277, STX11, LINC00472, MIR1322, STXBP5, DEFB4A, BLK, FRMD1, MIR4465, MIR4660, LATS1, CSGALNACT1, SPACA5, ERI1, EYA4, MAGEB10, DCAF8L2, MTMR9, CTSB, PPP1R3B, AGPAT5, SH2D4A, NEIL2,
CLDN23, MTO1, SF3B5, DEFB134, PRAG1, LOC157273, SLC25A51P1, HYMAI, LTV1, PLAGL1, ZC2HC1B, MAP3K5, FDFT1, STXBP5-AS1, TDH, DEFB135, TNKS, ASAH1, FAM9A, LOC100288814, PINX1, DEFB136, KIF25, B3GAT2, LINC00208,
MFHAS1, SAMD5, MAGEB6, MAGEB18, PHACTR2, DCAF8L1, PRSS55, KCNQ5, FAM167A-AS1, FAM167A, EPHX2, RPS6KA2, C8orf74, DEFB4B, PEX7, TUSC3, RP1L1, AHI1-DT, SOX7, PCM1, UTRN, NRG1-IT3, VCX3B, FAM9B, SASH1,
MSR1

Low copy number (1123):
FLACC1, LOC100287010, SYK, PSME4, LINC00886, GPC1, LINC00857, VDR, MYT1, PRB1, DIP2C, CCBE1, PLXNA4, DGAT2L6, RAB11FIP5, FAM161A, CCT4, LOC1720, MIR5192, FAM157A, SNRPG, SNRNP27, EMX1, SPR, SFXN5,
NFU1, LOC100133920, LBX2, PCGF1, TLX2, LBX2-AS1, DGUOK, WBP1, AUP1, MTHFD2, DQX1, MOGS, TTC31, LOXL3, CCDC142, MRPL53, DOK1, HTRA2, CLEC4F, FIGLA, TET3, MPHOSPH10, INO80B-WBP1, INO80B, MOB1A,
BOLA3-DT, PAIP2B, CCT7, SMYD5, NOTO, PRADC1, FBXO41, STAMBP, C2orf78, DUSP11, ACTG2, TPRKB, NAT8B, TGFA, TIMCC, CFAP36, ANKRD53, VAX2, OR7E91P, TEX261, CD207, GKN2, BMP10, SNORA70B, AHSA2P,
MIR3682, DCTN1, DCTN1-AS1, C2orf81, WDR54, RTKN, TMEM17, RAB1A, SLC1A4, LGALSL, MIR4434, LOC339807, B3GNT2, VAV3, TMSB10, MIR3126, C2orf42, ZNF638, MIR4264, TIA1, PCBP1-AS1, PCBP1, CYP26B1, LINC01816, SNORD92,
SNORD53, PCYOX1, MXD1, ASPRV1, MIR5000, REG1CP, REG3A, SLC4A5, HK2, GMCL1, M1AP, SEMA4F, BOLA3, WDR43, EGR4, NAT8, ALMS1, CELF4, GCFC2, PPP4R3B, ATP6V1B1, NAGK, MIR217, MIR216B, MIR216A,
XPO1, GPR75, DEMA1, LOC339803, SANBR, PEX13, FBXO48, LOC644838, ETAA1, C1D, MEIS1-AS3, DOCK4, LOC400958, CEP68, SERTAD2, HOXD4, HOXD1, HOXD3, MIR10B, HAGLR, SNORA36C, FUNDC2P2, ANTXR1, CLIP4, PCARE,
TRMT61B, SPDYA, LINC01116, MIR1246, GFPT1, LOC100132215, OTX1, MAPK1, PNPT1, HNRNPA3, FKBP7, PRORSD1P, EVA1A, MIR1258, ERLEC1, MDH1, LRRTM1, REL-DT, REL, PAPOLG, PUS10, PLEK, PELI1, APLF, ASB3,
CNRIP1, PNO1, MIR4778, AFTPH, MTX2, HOXD8, HOXD9, HOXD-AS2, HOXD12, HOXD10, HOXD11, AAK1, LOC100505716, ACTR2, RPL23AP32, TRABD2A, SUCLG1, LOC90784, CWC22, RPS27A, UGP2, CLHC1, ANXA4, DBIL5P2, PPP1CB,
MIR3128, NFE2L2, PJVK, TTN-AS1, IFT70A, RBM45, IFT70B, EFEMP1, CCDC88A, GKN1, DYSF, USP34, CHAC2, BCL11A, MIR4432, EDNRB, GPR75-ASB3, NEUROD1, DNAAF10, PPP3R1, EVX2, HOXD13, SCRN3, CIRSR, SP9,
LINC01305, NUP35, DNAJC10, FRZB, PDK1, CD8A, MAT2A, LOC100630918, GGCX, UBE2E3, MTIF2, REG1B, COX5B, SMYD1, FABP1, MIR4780, PLEKHA3, PRKRA, AGPS, VWA3B, CNGA3, THNSL2, KCMF1, ARHGAP25, GUSBP10,
COMMD1, FKBP9P1, SNORA15, CCT6A, PSPH, ANAPC1P1, CHMP3, KDM3A, EHBP1, MIR4437, ACTR3BP2, MEIS1, LNPK, ZNF716, KRCC1, FOXI3, PLB1, FOSL2, DLX2, METTL8, RAPGEF4-AS1, SLC25A12, DYNC1I2, DCAF17, CHRNA1,
DNAH6, SNX17, EIF2B4, GTF3C2-AS1, WIPF1, ZNF513, TRIM54, KRTCAP3, FNDC4, MPV17, NRBP1, GCKR, SLC30A3, IFT172, UCN, DNAJC5G, GTF3C2, FTH1P3, PPM1G, EMILIN1, KHK, MIR4779, PRR30, PREB, ABHD1,
SLC5A6, OST4, CGREF1, TCF23, TGOLN2, SPATA31H1, LOC284950, ATRAID, POLR1A, CAPG, VAMP5, VAMP8, SH2D6, TMEM150A, C2orf68, RNF181, USP39, ATOH8, SFTPB, GNLY, CDCA7, CIB4, CIMIP2C, FAM133DP, LOC100130849,
EXOC6B, POLE4, REG3G, SNORD94, VPS54, PTCD3, ALMS1P1, LOC100130691, PDE11A, TTN, YPEL5, TXNDC9, LYG1, MBP, C2orf15, LIPT1, CEBPZ, SULT6B1, CEBPZOS, FANCL, CHCHD2, NUPR2, GORASP2, PHKG1, SUMF2,
MRPS17, ZNF713, GAD1, LINC00309, MCEE, LOC100288911, FEZ2, MRPL35, SPMIP9, EIF2AK3, RPIA, GPR155, OLA1, MIR561, ATF2, MIR933, ATP5MC3, CHN1, ZSWIM2, CENPA, MRPL33, CCDC121, ELMOD3, ST3GAL5, GPN1,
AGBL5, TMEM214, MAPRE3, SUPT7L, SLC4A1AP, RNF103, MAP3K20-AS1, BABAM2-AS1, IMMT, MOB4, MARS2, QPCT, RFTN2, ACTR1B, UNC50, COA5, MGAT4A, ZAP70, EIF5B, MITD1, MRPL30, REV1, LYG2, TSGA10, CHST10,
PDCL3, PRKD3, GPATCH11, EIF2AK2, LOC375196, TMEM178A, CD8B, LINC01124, SP5, CYP1B1, ITPRID2, SP3, C2orf66, GTF3C3, LOC100130452, DLX1, NCKAP1, TFPI, GULP1, SLC35F6, RETSAT, KCNK3, SELENOI, CCDC85A, FAM95A,
ANKRD36BP2, MAP3K20, TSLIG3A, RBKS, HADHB, VOPP1, HSPD1, HSPE1-MOB4, HSPE1, COQ10B, SF3B1, C2orf92, RTN4, SEPTIN14, MIR558, MSTN, ORMDL1, ASNSD1, PMS1, SLC40A1, LONRF2, NMS, NDUFAF7, HIBCH, HNRNPLL,
VRK2, CDKL4, THUMPD2, NIPSNAP2, INPP1, CFAP210, PHOSPHO2, PPIG, KLHL23, SSB, METTL5, ITGA4, PPP1R1C, UBR3, DKFZp434L192, VIT, DUSP19, CCDC150, LINC01106, COL3A1, MIR3606, MIR1245A, MIR1245B, DIRC1, METAP1D,
ZNF479, MIR3129, BET1, COL5A2, GNG11, LOC728819, ITGA6, LCLAT1, COX7A2L, FAM171B, DPYSL5, GGT8P, MIR4263, TOGARAM2, GAREM2, HADHA, FZD1, NEMP2, ANKRD20A8P, MFSD6, MYADML, IL18RAP, MIR4772, IL33R, IL18R1,
RPL31, SNORD89, CNOT11, RNF149, MIR5696, TBC1D8, EGFR-AS1, SEC61G, ADGRF3, TMEM131, LHCGR, STON1, CASD1, FOXN2, PEG10, SGCE, COL1A2, AKAP19, PROKR1, ANKAR, TMEM182, SLC67A2, SLC9A2, STRN, HAAO,
MTA3, OXER1, POU6F2-AS1, PPP1R21, GEMIN6, MORN2, DHX57, CFAP144P1, CRACDL, TEKT4, LOC442028, SRSF7, DYNC2LI1, TFPI2, CERS6-AS1, SPC25, DHRS9, MIR489, MIR653, MIR4652, HEPACAM2, KLHL41, BBS5, FASTKD1, PHOSPHO2-KLHL23,
CERKL, LOC650226, LOC654342, CYP51A1, MAL, ZNF804A, RGPD3, HAT1, GNGT1, CYBRD1, CDC42EP3, KCNG3, LOC388942, MIR4436A, LINC02898, SLC3A1, PKDCC, PPM1B, ZNF512, DRC1, OTOF, LINC01446, MIR4765, LOC100271832, NABP1,
MTERF1, NAB1, HPVC1, VSTM2A-OT1, VSTM2A, EHD3, BOLL, DPY30, NLRC4, YIPF4, SPAST, SLC30A6, INPP4A, SIX3, OSGEPL1, LINC01121, SIX2, STK17B, YAE1, LOC646999, HEATR5B, TCF7L1, RALA, KCNIP3, SCN7A,
PROM2, RGPD4, CENPO, PTRHD1, VPS41, ARHGEF33, B3GALT1, ECRG4, ABCG5, G6PC2, SAMD9L, VPS50, SAMD9, SPDYE1, ZC3H15, GATAD1, PSMA2, C7orf25, MRPL32, MGC16142, PEX1, RBM48, POLR2J4, UBE2D4, MRPS24,
URGCP-MRPS24, URGCP, FAM133B, MIR3943, BLVRA, LRRD1, LOC100506895, KRIT1, LINC01126, ZFP36L2, RASA4CP, SPRED2, ST6GAL2, PLGLA, OGDH, TMED4, LINC00957, AEBP1, MIR4649, POLM, MYL7, DBNL, YKT6, PGAM2, POLD2,
GCK, DDX56, ASNS, MGC72080, FSIP2, SLC5A7, HGF, PREPL, LBH, SNAR-H, IL1R2, TMEM247, CALM2, OR4A47, LINC01118, ATP6V1E2, CRIPT, RHOQ, PIGF, MCFD2, CCDC141, WDR75, ITSN2, PDK4, PON2,
ASB4, LINC00265, INHBA, GPR141, SFRP4, EPDR1, STARD3NL, RGPD4-DT, TTC21B-AS1, LOC100506124, TTC21B, SRI, WDPCP, STEAP4, ZNF514, ZNF2, MRPS5, ATL2, TEX47, STK32B, TLK1, LRPPRC, PFN4, TP53I3, FKBP1B,
SF3B6, CLDN12, CALCR, RFX8, SRD5A2, DPY19L2P4, AKAP9, ZNF655, ZKSCAN5, ZNF394, ZBED8L, LINC01122, TRIM43B, PPIA, H2AZ2, MIR4657, ANKIB1, CAMK2B, NUDCD3, TMEM225B, ZSCAN25, MPLKIP, NPC1L1, CALCRL, ITGAV,
AOAH-IT1, SH3RF3-AS1, LANCL2, RAB10, KIF3C, ADD2, STEAP1, RAPGEF4, EGFR, IL1R1, IL36R, STPG4, LINC01119, MSH6, MYO1B, FBXO11, EEPD1, MIR1200, FAM228A, GNAT3, SEM1, MIR591, LOC285000, PON1, PON3,
DLX5, DLX6, DLX6-AS1, TP53TG1, ABCB4, GRM3, TMEM243, SDHAF3, TRIM43, ANKRD44, SLC25A40, NME8, DBF4, MRPS9, LINC01114, POU3F3, TAC1, FHL2, PANTR1, LINC01102, GPR45, TGFBRAP1, MIR1301, FAHD2A, MIR548AD,
MAP4K4, SOS1, MIR4774, LOC728730, ABCG8, PLEKHH2, WDCP, MFSD2B, NOSTRIN, UXS1, RNY4, MYH16, NPTX2, MATN3, LOC285074, TMEM130, MIR3609, KPNA7, CDK6, COA1, OR4C3, ATP5MF, ARPC1B, PDAP1, PTCD1,
BUD31, SNRNP200, CIAO1, TMEM127, STARD7-AS1, STARD7, ASTL, ZNF789, DUSP2, ITPRIPL1, ADRA2B, GPAT2, PCGEM1, FAHD2CP, LOC401324, CDC14C, SNORA9, SNHG15, PURB, MYO1G, ZMIZ2, SNORA5A, SNORA5C, SNORA5B, NACAD,
GALNT3, SMURF1, FASTKD4, RNY5, MATCAP2, IGFBP3, IGFBP1, SEPTIN7P2, ADCY1, CYP3A5, CYP3A7, SLC39A10, CYP3A7-CYP3A51P, HERPUD2, SULT1C2, CCDC138, AOAH, SOWAHC, MIR4266, MIR4265, RAMP3, GLS, SLC9A4, MRPL19, STEAP2,
SEMA3C, ARID5A, NEURL3, CROT, OCM2, SOCS5, EPCAM, MIR559, SPTBN1, GNAI1, LOC100506136, PPP1R9A, MIR663B, TMEM132C, INHBA-AS1, SUN3, HUS1, TSLIG2, C7orf57, UPP1, LINC00954, DTNB, TTC32, POMC, DNAJC27,
FAM228B, NCOA1, LAPTM4A, BRI3, BHLHA15, GCG, FAP, GCA, DPP4, OR4X1, OR4X2, OR4S1, OR4B1, RHOB, CPSF4, ATP5MF-PTCD1, PKD1L1-AS1, NCAPH, TBX20, CCM2, SATB2-AS1, ANLN, IL1A, IL1B, CKAP2L,
IL37, IL36RN, IL36A, IL36B, SULT1C3, SULT1C4, FOXD4L1, GCC2, RANBP2, PAX8, ELAPOR2, POM121L12, DMTF1, AGBL2, FNBP4, SEPTIN10, PAX8-AS1, REG1A, STAT4, CBX3, NFE2L3, HNRNPA2B1, ASXL2, CFAP69, MIR3127,
CNNM4, ANKRD39, ANKRD23, CNNM3, LMAN2L, FER1L5, KANSL3, CAPN14, NPAS2, TRIM49B, RDH14, TRIM51G, LSM5, LOC100130673, UNC5C, AFF3, ADCY3, SLC20A1, FLJ42351, CHCHD5, POLR1B, TTL, TMEM37, SLC38A11, MAP4K3,
CFAP221, TMEM177, GALM, ABCB1, CD36, LINC00525, LINC02902, MECP2, BAIAP2L1, TECPR1, IFIH1, PRB2, GJC3, TRIM4, OR2AE1, ARPC1A, DPY19L1, SATB2, IL36G, IL38, HECW2, LOC100507140, RAB39B, SULT1C5P, CLIC2,
MAIP1, SNORA70F, LOC100499194, MIR4782, GEN1, PSD4, CAVIN2, PARD3B, LINC01101, DPP10-AS1, PTPN4, FOLH1, OR4C45, BIRC6, SEMA4C, FAM178B, XDH, RAD51AP2, MIR4268, KCNK12, OSBPL6, EML6, NT5C1B, NT5C1B-RDH14, SLC4A3,
TMEFF2, STK11IP, RP9P, CHPF, TMEM198, MIR3132, SLC25A13, DDC-AS1, MIR3131, TTLL4, WNT6, WNT10A, CYP27A1, OBSL1, STK36, SLC23A3, PRKAG3, RNF25, GDF7, ASIC4, CNOT9, DNPEP, SLC11A1, VIL1, CTDSP1,
MIR26B, OSR1, MIR4757, PLCD4, CRYBA2, ABCB6, CFAP65, ZNF142, INHA, ZFAND2B, DES, IHH, LOC100129175, FEV, GMPPA, RETREG2, SPEG, BCS1L, LINC00608, MIR375, CDK5R2, MIR153-1, RESP18, STK16, USP37,
DNAJB2, GLB1L, ANKZF1, ATG9A, PTPRN, TUBA4A, TUBA4B, SCN3A, SCN2A, DDX18, BUB1, CCDC93, PTPMT1, KBTBD4, FAM180B, NDUFS3, C1QTNF4, MSGN1, DNMT3A, DBI, MTCH2, EFR3B, TMEM185B, APOB, RUNDC3B,
UBXN2A, GTPBP10, SNX10, MIR3202-2, MIR3202-1, MIR718, IRAK1, L1CAM, TRRAP, ZNF3, ZKSCAN1, ZSCAN21, TFCP2L1, SKAP2, AZGP1P1, AZGP1, TSN, HOXA10, HOXA7, HOXA6, HOXA5, HOXA4, HOXA3, HOXA2, HOXA1,
HOXA9, HOTAIRM1, HOXA10-HOXA9, HOXA-AS3, MIR196B, HOXA10-AS, MIR5692C2, CYP3A43, CYP3A4, MIR148A, CFLAR-AS1, BZW1, TRIL, BRCC3, MTCP1, CMC4, FUNDC2, ZC3H8, ACTR3, RABL2A, AOX1, MIR550A1, MIR550B1
